Organism: Homo sapiens
Source: Enrichr library Rummagene signatures
Set type: gene sets mined from supplementary tables of open-access papers
Resource: https://rummagene.com/

Labelled up (19):
- TNFRSF10D (TNF receptor superfamily member 10d)
- GUCA1ANB-GUCA1A (GUCA1ANB-GUCA1A readthrough)
- ALDH3A2 (aldehyde dehydrogenase 3 family member A2)
- GUCA1A (guanylate cyclase activator 1A)
- SPRED2 (sprouty related EVH1 domain containing 2)
- GOSR1 (golgi SNAP receptor complex member 1)
- POLR1C (RNA polymerase I and III subunit C)
- TNFRSF10A (TNF receptor superfamily member 10a)
- IAPP (islet amyloid polypeptide)
- PMM2 (phosphomannomutase 2)
- TUBB2B (tubulin beta 2B class IIb)
- PDCD1LG2 (programmed cell death 1 ligand 2)
- UGCG (UDP-glucose ceramide glucosyltransferase)
- ABAT (4-aminobutyrate aminotransferase)
- CYSLTR1 (cysteinyl leukotriene receptor 1)
- TNFRSF10C (TNF receptor superfamily member 10c)
- TNFRSF10B (TNF receptor superfamily member 10b)
- MAP3K20 (mitogen-activated protein kinase kinase kinase 20)
- PSMA3 (proteasome 20S subunit alpha 3)

Gene set: PMC5389891-npjsba201615-s4.xls-KEGG 60Min Up Kenp up-Genes
Study: PMC5389891
